Structure: medial preoptic nucleus
Species: Mus musculus
Database: Alliance of Genome Resources curated wild-type expression
Identifier: EMAPA:35549
Parent terms: is a brain nucleus; part of medial preoptic area
Aspect: anatomical structure

Genes expressed here (21):
- Cited1 (Cbp/p300-interacting transactivator with Glu/Asp-rich carboxy-terminal domain 1): (TS28, RNA in situ) PMID:17047318; (TS27, RNA in situ) PMID:17047318
- Avp (arginine vasopressin): (TS28, immunohistochemistry) PMID:33990685; (TS27, immunohistochemistry) PMID:33990685
- Flt3 (FMS-like tyrosine kinase 3): (TS28, RNA in situ) PMID:7917833
- Fstl1 (follistatin-like 1): (TS28, RNA in situ) PMID:19595790
- Kcnip4 (Kv channel interacting protein 4): (TS28, RNA in situ) PMID:16112838
- Cygb (cytoglobin): (TS28, RNA in situ) PMID:16899760
- Tmeff1 (transmembrane protein with EGF-like and two follistatin-like domains 1): (TS28, RNA in situ) PMID:11025219
- Msi2 (musashi RNA-binding protein 2): (TS28, immunohistochemistry) PMID:11588182
- Manf (mesencephalic astrocyte-derived neurotrophic factor): (TS28, RNA in situ) PMID:18718866
- Bsg (basigin): (TS28, RNA in situ) PMID:9572580
- Adam11 (a disintegrin and metallopeptidase domain 11): (TS28, RNA in situ) PMID:12088751
- Lsamp (limbic system-associated membrane protein): (TS28, RNA in situ) PMID:24633737
- Kcnip1 (Kv channel-interacting protein 1): (TS28, RNA in situ) PMID:16112838
- Tafa1 (TAFA chemokine like family member 1): (TS28, knock-in reporter) PMID:32123192
- Oxt (oxytocin): (TS28, immunohistochemistry) PMID:33990685; (TS27, immunohistochemistry) PMID:33990685
- Epha5 (Eph receptor A5): (TS28, knock-in reporter) PMID:19326470
- Tub (TUB bipartite transcription factor): (TS28, RNA in situ) PMID:9700199
- Ahi1 (Abelson helper integration site 1): (TS28, immunohistochemistry) PMID:18785627
- Msi1 (musashi RNA-binding protein 1): (TS28, immunohistochemistry) PMID:11588182
- Pax2 (paired box 2): (TS27, immunohistochemistry) PMID:18700968
- Myoc (myocilin): (TS28, RNA in situ) PMID:10320784
